Venous cell, Embryonic Kidney
Homo sapiens, CellMarker 2.0

Papers: Generation of Human PSC-Derived Kidney Organoids with Patterned Nephron Segments and a De Novo Vascular Network. Cell stem cell 2019 (PMID 31303547)
Tissue: Embryonic Kidney
Condition: normal

Marker genes (3):
- EPHB4 (EPH receptor B4): experiment (PMID 31303547)
- NR2F2 (nuclear receptor subfamily 2 group F member 2): experiment (PMID 31303547)
- NRP2 (neuropilin 2): experiment (PMID 31303547)
